TNFSF13
Homo sapiens, Harmonizome dataset Pathway Commons Protein-Protein Interactions

tumor necrosis factor (ligand) superfamily, member 13. The protein encoded by this gene is a member of the tumor necrosis factor (TNF) ligand family. This protein is a ligand for TNFRSF17/BCMA, a member of the TNF receptor family. This protein and its receptor are both found to be important for B cell development. In vitro experiments suggested that this protein may be able to induce apoptosis through its interaction with other TNF receptor family proteins such as TNFRSF6/FAS and TNFRSF14/HVEM. Alternative splicing results in multiple transcript variants. Some transcripts that skip the last exon of the upstream gene (TNFSF12) and continue into the second exon of this gene have been identified; such read-through transcripts are contained in GeneID 407977, TNFSF12-TNFSF13. [provided by RefSeq, Oct 2010] (NCBI Entrez Gene Database, 8741)

Link: http://www.ncbi.nlm.nih.gov/gene/8741
Set type: interacting protein
Association: protein-protein associations from low-throughput or high-throughput protein-protein interaction data
Measurement: association by data aggregation

Genes (13):
CAMK1D FAS FURIN HNF4A NRF1 SDC2 TNFRSF11B TNFRSF13B TNFRSF14 TNFRSF17 TNFRSF1A TNFSF13B XPO1
